Gene list: Parasubiculum, layer 2
Species: Mus musculus (genes given as human orthologs)
Database: Harmonizome dataset Allen Brain Atlas Adult Mouse Brain Tissue Gene Expression Profiles
Set type: tissue
Association: gene-tissue associations by differential expression of gene across tissues
Measurement: gene expression by in situ hybridization

High expression (646):
PCDHB12, TMEM255B, ARHGEF16, KHDRBS2, MDP1, C1orf56, FDX1, KIF23, DSC3, AHRR, COX4I2, SLC8B1, CHL1, BRD9, ST3GAL1, EXOC3L1, UBXN2B, TGIF2LX, CD300LF, OR5AR1, BORCS7, AKT3, CCNG1, E2F8, FIZ1,
VEZF1, SFRP5, IGDCC3, RHCG, ZSWIM3, BIK, ZBTB16, CDK2, DOK5, LOC102723545, RNF207, PIGW, CLEC12A, PKDREJ, SLMAP, SUN5, FOXD1, UBALD1, ARL6IP5, AMDHD1, CMKLR2, KRTCAP3, PITX3, SAMD7, NT5C1B,
CCL4, WNT7B, RSL24D1, AP3B2, SGCD, ICA1, LHX2, ABCB7, OPN1LW, HP1BP3, CYSRT1, PRICKLE2, RNF4, DSE, ANKRD65, NOAZFP, WNT5A, B3GNT7, WFDC8, STK38, KNL1, PXDN, TMEM44, EGFR, DPCD,
SINHCAF, C7, DDX42, TRHDE, BMP4, TCEAL6, EIF3G, CFAP45, CDK14, PRKRIP1, WDR41, SOBP, HCAR1, CIMIP6, ROGDI, PRDX2, SLC26A4, DOCK2, CNTF, SLAMF6, NTNG2, CIP2A, ESPNL, ARHGEF7, AGPAT2,
FERMT2, CIITA, LHX4, EPHA5, GPRASP1, PTH2R, GTF2F1, RTF2, MAP2K4, MYADM, FBLN1, CSRNP2, SLC2A10, RNF43, CBR3, RXFP2, EDNRA, RARG, CCL2, OR51S1, GRP, SATB1, ESCO2, LYST, TENM4,
FCER2, IL17B, NTAN1, ACOT12, DUOXA2, FABP6, CEMIP, STAB1, AUTS2, PABPN1L, SCNN1B, FIMP1, GCM2, LINS1, SCAF11, TCF4, ARSB, PAF1, ASAP1, TAAR9, NUDT2, PTPRK, ZG16, SLC10A3, NSD1,
DNM1, CDRT4, AGA, DNM1L, ADGRA3, CD47, TMEM100, CSMD1, TNFRSF19, IDH3A, CDH12, LCN6, LRTM1, SPATA6, NPY1R, KNG1, CASP4, WFS1, APOA2, BDH2, ANKRD17, DENND1C, IFT38, SPATA19, AEBP1,
HELB, EFCAB7, POLE, IL10RB, TEKT4, PCDHA13, RNASE12, DNAJB8, CACNA2D3, KCTD2, GRK2, FGFR1OP2, ARMC12, NECAB1, EFCAB6, KCNK6, HTRA3, ENOPH1, EFTUD2, OXGR1, MTMR7, LOXL2, EPS15L1, TRIM42, TAP2,
SERPING1, CLPSL2, CAMKK1, PRSS58, L3MBTL4, RMDN1, THBD, CPT1C, NPL, HIGD2A, SEPTIN6, ARSI, SH3BP2, ATP10B, CACNB4, TWIST1, ITGB3BP, NBEA, CEP68, CCNB3, NEUROD6, NME8, XKR5, DLGAP1, TCL1A,
FAM13C, CLSTN2, TMCO5A, EFEMP1, GRXCR1, UBE2I, GOSR1, ALPK1, TMA16, ZPLD1, SUPT5H, PIAS2, FN1, PLCH1, B2M, CST6, RSPO2, ZBTB17, UBE2L6, SPNS2, CATSPERG, SSMEM1, TAFA2, NUDT16L1, KNSTRN,
PRPH, DCC, PRPH2, SBDS, RXFP1, LAMC1, TIPE3, TEX264, RRAS2, PXMP2, DNMT3L, PLA2G15, CREB5, NDEL1, S100G, RHBG, NEU1, PSPH, ARL8A, PPP1R17, CCRL2, TMEM236, GLIS1, HDAC5, FGF13,
WDR62, TXNL4B, CYP4F22, MMP23B, ANAPC16, DAB1, ST6GALNAC6, IL24, SMAD3, FYCO1, STYK1, SF3B5, SLC6A12, FIBCD1, PPP2CB, GPN2, RNF111, TCEANC, ZNF729, TRPC5, TRPC6, ADCY8, GEMIN4, RAPGEF2, TMEM185B,
RAB8B, C9orf78, METRNL, IQGAP3, CRHR2, MSR1, PDE6A, SLC35A1, ESM1, LAMB3, SFXN3, OPN1SW, BTNL2, KYNU, COMMD3-BMI1, PUS10, MAMSTR, DPY19L3, CDC37, BHLHA9, NEDD8, ADAM29, GALNT11, DDX31, SLC25A36,
ZNF710, TMEM45B, HECA, NFIX, EYA2, NPAT, SLC15A1, GLIS3, GORASP1, GNPNAT1, OGFOD1, GJB2, H2BC17, CALHM5, MAD2L1BP, CSAD, CCND3, EIF4EBP1, SEPHS2, KLC3, LRRC25, ACTRT3, SPTA1, NR3C2, CARD11,
GPR108, PARP14, PRRG4, CD38, ARHGAP19, OSBPL11, UBE2F, GPC6, CUX2, ARHGAP28, KLHL3, HS6ST3, PDK1, DLST, TNMD, SPTBN4, C9orf43, HNF1B, TLX1, MYBPC2, FHIP1A, FETUB, HAPSTR1, OR6A2, RASSF7,
AKR1C3, UCHL5, CSPG5, VCPIP1, TSSC4, IER5, TENT4A, F3, SBF1, STRN4, MYL6, ANPEP, ITIH5, LUC7L3, FAM241B, ARHGEF19, PLAT, POLR2C, CLDN10, PDE4A, DOCK4, RHBDD3, EFNB1, IGFBP6, DTYMK,
ZFP64, HTR1A, ATXN7L1, GATA3, CDC25C, SASH3, MEGF8, NFE2, MIOS, SOAT1, B3GNT5, DPPA2, PHYHIP, TRAM1, SVEP1, MCEE, ASIC2, ITIH2, P4HB, ADRB2, RGL1, CDH9, RDH10, DVL1, PGBD1,
FLRT3, CPED1, DBNDD2, PCGF1, RPH3AL, SPACA1, LRRD1, ZNF467, ALOXE3, MMP8, SLC37A2, MRPL55, HSPB1, SVOPL, SPATA46, GPCPD1, MICALL1, ZC3HAV1, RBFOX2, KCNC4, GAL3ST3, CD7, KHDRBS3, GARS1, SMARCE1,
SNRNP27, PMS2, CPNE6, DBX2, ADGRF2P, LYSMD2, EIF2AK4, ULK3, POU5F1, SLC36A2, NCAM2, RBL1, ERGIC1, RLF, SLC25A45, ELOA, KCNK10, MRAS, RGS18, KANSL1, RPL19, CRIPT, SLC26A1, MINDY4, MEX3D,
FBXL9P, WTIP, YTHDF3, CRNKL1, TMEM38A, GABRA5, FBXL5, CDC25B, RAG1, HTR3B, CHCT1, EFR3A, TERF2, SAA2-SAA4, KCTD19, PSMD3, GBP2, NLRP6, C8B, PSD, PCTP, SLC25A43, MDM4, SERPINB13, LCN10,
SERPINB9, FBH1, GSTM3, ZBED3, FZD9, TMEM17, NXNL1, PRKCZ, SLC47A1, XRCC6, LRRC39, ACOT8, GUCA2A, MYL2, AXL, NEK1, RAB11FIP3, GRK1, PALMD, ZNF613, ZKSCAN2, SPINT1, KIFBP, RNASE11, OMD,
PCDHB4, SLC27A1, ELOVL4, OR11L1, ZDHHC19, FBXL20, EIF4E3, NABP2, NAGPA, IGF2, TSPAN3, MUC15, PSMD2, MYLIP, EIF2AK3, PHRF1, UBA2, ACKR5, CWC22, RNPEPL1, CA1, YPEL3, PLD3, DNAI4, FCGRT,
PRAG1, NAA16, SDCCAG8, DPEP3, RAI2, ADCYAP1R1, GNA14, TEX13A, ADA, RTN4R, OLA1, ID3, CIAO3, PI15, ITLN1, KLF5, SAP18, IL5RA, CFL1, TP53I11, NUDT19, MAPK10, AP4B1, ZNF239, ESAM,
NNMT, PACSIN1, EGFL6, DPM2, CSTF3, EEF1D, CCNI, ELMO2, LGALS4, SNCB, RIC8A, ZNF316, PYGM, NKG7, OCLN, THRA, FGF7, LARS1, OXTR, WDR36, IL1R2, ASXL3, EPHA4, OR2T1, IL17RD,
VPS26A, COL1A1, ZNF473, WFDC9, USF3, GK5, SLC4A10, CD320, CPA6, BNIP3L, PCNA, LRRC7, TSPAN13, LRRIQ1, GDF5, THEM5, KCNA4, TERT, MATK, BPI, MOAP1, CYP2C8, CYTIP, CUTC, MCOLN2,
PCDHGB5, GUK1, RASA3, COG6, UMOD, GLI3, NYX, DAPK1, IL1RAPL2, DDX3Y, SIRAL2, UBIAD1, HNRNPK, MMP9, PIK3R5, RLN3, NMD3, COL23A1, TNRC6C, ARHGAP5, SPATC1

Low expression (825):
ALOX5, ENPP4, RPA2, SPATA25, LIN54, PRKCH, B4GALNT2, TSSK4, ABT1, PLG, NANOS1, MAB21L2, LRP2BP, POLG2, PCYOX1L, MSH5, LPCAT1, TASL, DRD5, CYTH2, TGFBR2, FBXO5, LRRC30, USP27X, BCL2L13,
FCAMR, MRPL19, RAD51B, PBDC1, KLHDC8B, YTHDC1, ZNF202, PLEKHM3, PDPN, TBX21, NOXRED1, TEAD4, NTN3, DRC7, FBXW2, EIF4EBP3, ATR, MEIOB, FGGY, FPGS, PAPLN, TMC4, FMNL3, TBX20, GARIN2,
ZNF208, FST, DCUN1D4, DRAXIN, TIMM23, TRIM26, CLCA4, NGRN, BCL2, H1-3, BFSP1, LANCL3, LRRC27, CHEK2, CLCA2, GTF2IRD1, PHLPP2, RBPJ, TYK2, CDIN1, FNDC9, GLYAT, CFAP161, CFAP54, ADHFE1,
GPR75, MMEL1, NEIL1, HEXIM2, RAD17, TXNDC8, FCN1, OSBPL5, TSPAN32, FBXO24, LOC101929469, IRAK3, FAM151B, TMEM87B, SKP1, TPD52L3, MRPL41, SLITRK5, CNR2, STAG2, NR0B2, SRSF1, INTS2, CDC50B, UBE2O,
CHST7, TMF1, PPM1N, GUCY2D, ANO10, CCDC191, TRIP11, NENF, CREBZF, KRT75, POLD4, F11, GABRR1, NEK9, RIOX1, PSMA6, GTF3C6, OCRL, TAS2R16, PAX4, PHF6, TPMT, IGF2R, NKAIN1, DNMBP,
ZBTB41, DHRS13, SPATS1, REM2, DENND3, STK40, NHERF2, FANCI, TLL2, NANOS3, CLPTM1, BPNT2, FANCD2OS, IBSP, CHAF1A, CDCA8, CCDC187, NFATC2, MAPT, PTRHD1, CACNG4, UBR4, ERP27, HIBCH, NRIP2,
TNFRSF10A, FAM216A, TRIM72, RASSF4, BATF, GLB1L, PM20D2, VPS4B, CNIH2, ATOX1, HMGXB4, CHSY1, TBK1, UFSP1, ABCC2, ARL6IP6, NOG, GPR143, HAO1, USP43, ISCU, MAPK15, HGS, SRL, CCL11,
TCF15, RHOC, ZPBP, PUF60, CLDN12, RALA, BRS3, BCL6B, VARS1, HERC4, PIGV, PDCL3, STK11, GHRL, SCN10A, PLA2G1B, KLC1, PTK6, NFAM1, CCDC18, FANCM, UBE2V1, BMX, HAPLN2, SOX5,
LAPTM5, ZFP30, CKLF, TBX2, FARSA, ZHX1, MRPS2, WNT3, MAP4K5, BIRC3, KLHL29, FOLR2, SIK3, DNAJC9, THUMPD2, PICK1, SYNPO2L, CCDC127, LAMTOR4, SLC25A34, ADAM11, KCNJ14, PROX2, C16orf54, CFAP69,
SNX8, RASSF6, MBIP, TMEM169, DENR, CDKL1, ZCRB1, MKNK1, CPSF2, GPAT3, CYP4F2, TMEM250, CCDC175, COL4A4, VHL, POLM, ZBTB48, IL40, LETM2, MESD, KLHL1, DDX20, PAIP2, KLHL9, RGS9BP,
PRAF2, BPIFB1, NAV1, WIPI2, SPG7, SORL1, C8orf82, PGK1, COX19, ATP6V1H, MTOR, DNAI7, TMEM67, CLK3, ZNF385A, MAGOHB, PHAX, FAM81B, ZC2HC1A, PLIN3, TBC1D10C, TFE3, VAMP3, ACADM, BMPR1B,
FASTKD2, ZNF91, QTGAL, ZC3H12C, ZNF605, TPGS2, ECH1, DCLRE1B, KANK1, CIMIP2B, SLC30A9, TTC9C, PRDM4, PANX1, ATP5PB, OTOP3, TGDS, CHORDC1, LSS, CCDC9B, PLB1, SMAD2, GTF3A, ZNF503, KLK6,
ZNF217, CD300LG, CHMP1B, GNL3L, FRS3, FIS1, TMEM102, FCHSD1, VEPH1, RAD50, PMEL, BRICD5, TICRR, DAZAP2, ARRDC5, HOXD8, OR2B11, SIN3A, NOL4L, PYROXD2, DYDC2, AANAT, ANKFN1, ATRX, ADRA2A,
SHANK2, CAT, RELB, TC2N, TMOD1, DNAAF19, ASB14, GPR107, TMEM204, RDH16, PHLPP1, UPK3B, CLEC10A, TIFA, RIC8B, HYCC1, TYW3, NIPBL, GPR183, NMRAL1, ZP3, DIP2B, ORAI1, PPP2R1A, LRRC8C,
PRDX5, GPX2, CHPF, SRPK1, KASH5, SYDE2, DYDC1, PRPSAP2, FYB1, HEPACAM2, POLR3D, SLC7A7, FAM193A, DMRTA1, SNUPN, PPFIA1, SLC71A1, PIERCE1, SP8, CHIC2, FANCA, RRM2B, MUC20, HMMR, CFAP300,
POM121L2, CDADC1, MMP15, TSLIG1, PNN, RCC2, EXOSC5, FAM185A, ZFP1, CLN6, ZNF462, PPP1R3F, TLCD2, PROM1, MYH10, ZBTB12, PHOX2B, TRAPPC1, ZBTB7C, SNRPA1, PPT2, ZNF444, ZC2HC1C, TOP1MT, PAQR5,
ATP6AP1, CHCHD2, NOP9, AGO2, SHLD1, STK32A, SAT2, FAM170B, TPRG1L, SLIRP, TAFA4, PHACTR4, LOC100506944, TRNT1, TMEM208, PLK3, CCDC28A, CCDC38, SMIM20, PHKB, CXCL3, TINF2, PSMB10, SHLD2, MORC2,
TRIM56, SAR1B, LMCD1, OMP, RTN4IP1, APBA3, SC5D, PIK3R4, PGRMC2, TCEANC2, SPAG7, PRIMPOL, RUSC1, GFRAL, ANTKMT, SRR, YEATS2, NFASC, CDK5RAP1, LYRM4, ETFRF1, SECISBP2L, SLC45A4, ANKRD2, KCTD20,
RUFY2, SEMA4A, OR4K1, EIF4G1, TUBGCP3, ZNF3, RNF208, HAUS6, CFAP251, MINDY1, ZNF276, ENO3, FAM228A, MRPS6, C22orf23, UGT8, C1QL4, H4C16, NGDN, SUPV3L1, LMF1, NPLOC4, RBM5, STXBP3, DRD3,
EFHC2, KNOP1, KCNT1, NAP1L4, PRKAR2A, CASC3, LIPT2, ONECUT1, SULF1, LRIF1, SPTSSA, TSPAN7, TFEB, UTS2, RNASEH2B, CCM2, MARS2, CEP89, PTPN23, SFTPC, TPGS1, TBC1D22A, USP6NL, PJVK, DTWD2,
NDUFAF1, APOL6, GLT6D1, TRPM7, LOC100505767, RADX, SSH1, ITGAV, VWDE, SIM2, OXSR1, CDH24, PRRC2C, GJB1, GPX4, CDC7, DYNC1H1, ARID4B, GEM, C9orf72, TEDC2, OC90, MISP, SRD5A3, KIFC3,
SENP5, DRG1, RLIM, KCND1, FCGR2A, PRPF18, PDHB, ANTXR2, TAS2R41, SOS1, MTAP, FUBP3, ZNF266, TMC7, KLHL14, SRP72, FAU, STOML2, HADHA, CNTN6, SH2B2, ZNF879, SLC35F4, TLR8, ACTL7A,
SAMD10, ALPK3, WDPCP, TSKS, AKAP7, EQTN, NINJ1, DDAH1, SPESP1, ARL16, BRME1, KLHL32, ELOVL7, SAG, NPFFR2, CLCN7, SUPT3H, OR10V1, SARNP, VPS37A, FAM221B, MTF2, NODAL, MOK, INTS1,
HMX1, INHBA, GNAZ, GPC2, WDCP, VAPA, EHMT2, LRRC14, ACACB, MAOB, KCNH2, HBP1, JKAMP, CDA, ATXN7L2, LOC646862, EPHX3, RSAD1, CAVIN3, TEX46, ABHD4, SLC25A25, ENPP6, SLC29A2, MMP1,
SLC22A24, CCDC110, RDH14, PEMT, MALSU1, DGUOK, ZNF32, CDKL4, MRPS11, F5, SPEM1, ATRAID, LSM3, KCNRG, DNAJC18, ATP11C, ZNF408, PIK3CG, TMEM106B, KRT80, RANBP17, UPK1B, MCPH1, PKN3, CATSPER2,
PADI4, USP36, KRT5, DNASE1L2, MECOM, DTD1, RPL4, GID4, TCP11L1, MISO1, ODR4, TOMM22, MXD3, TRIM39, STK10, FDPS, MRFAP1, VDR, CDX4, DDX52, SPOP, ZDHHC22, CPXM1, MAPK12, RSPO1,
VCPKMT, VSX2, NALF1, CYLD, CDR2, ZSCAN12, HR, RORC, ZBTB21, ERVFRD-1, AP1AR, HPSE2, UQCRC2, NPC1L1, OAZ1, DDX28, SLC45A1, UBR3, SYNE4, AGAP1, SIT1, TXN2, LIN28B, C2CD4C, SCARA5,
CLCF1, TBC1D23, HEY1, ZSWIM5, LRTM2, E4F1, SFT2D2, CRK, NIPAL3, OPRK1, P2RY14, RTL3, TMEM89, SLC35D2, CDKN2AIP, PEX6, CGGBP1, ATMIN, PROKR2, APBB3, C14orf119, RALGAPA2, ATG9B, CCDC185, SOX10,
TUBG2, FANCC, PAK2, SEPTIN4, RIT1, TGIF2, MSRB3, SNPH, CCL3L3, NSRP1, GINS1, TMBIM1, CRYBA2, KDM4D, PITHD1, OLIG3, CDV3, RYK, TRAPPC4, GYS1, LMO1, MDC1, CEP120, OSTM1, N4BP3,
ZC2HC1B, TMEM121, RGCC, ZMYND19, LARP4, UPK2, TBXA2R, CIAPIN1, XDH, TCHP, DRC2, BOK, CDK15, METAP1, ITGAM, UGT1A6, IDO2, ZNF592, SH2D7, TOP3A, TNFAIP3, KAZALD1, LYAR, ODAD2, DRC3,
VWA8, ACTL6A, FKBP10, SYPL2, ASPM, PLCD4, RNASEH2A, PDE8A, RNMT, ERICH1, COPG2, HADHB, CACNA2D4, PDZD7, SIGIRR, GIMAP8, BMF, TMEM109, GIMAP1-GIMAP5, CREG2, ABCA7, GABPB1, PRAP1, SUFU, ADAMTS19,
ART3, IFNE, AIMP1, TEKTL1, KLHL15, TNKS, STAB2, ST6GALNAC1, RGS20, OR10Q1, RALGDS, TEDC1, PLCB4, ECI1, FNIP2, RASSF5, PATZ1, SLC25A17, DNAJB7, SPDYA, POU2AF2, SPTSSB, CD300C, NIPSNAP2, ODF4,
EME1, AMOTL1, TREML1, WNT2B, ARMCX3, MVK, RPP30, NHLRC2, CER1, CEP152, TUT4, WRAP53, SCEL, TASP1, OSTC, TSPAN12, RB1CC1, ACYP2, PSMB6, SCN4A, IL20RA, SUB1, CDK13, MUSK, PLP2
